Compounds and their targets, DGIdb
Organism: Homo sapiens

PMID26560530-Compound-27: TGM2 (TTD)
PMID26560530-Compound-34: TGM2 (TTD)
Dihydroisoxazole derivative 2: TGM2 (TTD)
Dipeptide analog 2: TGM2 (TTD)
Dipeptide analog 3: TGM2 (TTD)
Peptide analog 53: TGM2 (TTD)
PMID26560530-Compound-16: TGM2 (TTD)
PMID26560530-Compound-24: TGM2 (TTD)
PMID26560530-Compound-33: TGM2 (TTD)
PMID26560530-Compound-35: TGM2 (TTD)
PMID26560530-Compound-5: TGM2 (TTD)
PMID26560530-Compound-7: TGM2 (TTD)
2-alkyloxy-3-phenylethynyl-4a,5-dihydropyrido[2,3-b]pyrazine derivative 1: TGM2 (TTD)
3-acylidene-2-oxoindole derivative 2: TGM2 (TTD)
Dihydroisoxazole derivative 1: TGM2 (TTD)
Dipeptide analog 4: TGM2 (TTD)
PMID26560530-Compound-15: TGM2 (TTD)
PMID26560530-Compound-18: TGM2 (TTD)
PMID26560530-Compound-3: TGM2 (TTD)
ERW1041E: TGM2 (inhibitor; GuideToPharmacology)
COMPOUND 11 [PMID: 37449845]: TGM2 (inhibitor; GuideToPharmacology)
ZED1227: TGM2 (inhibitor; GuideToPharmacology)
3-IODOBENZYLGUANIDINE: TH (NCI); SLC6A2 (TTD)
TYROSINE: TH (TTD)
3-CHLOROTYROSINE: TH (inhibitor; GuideToPharmacology)
3-IODOTYROSINE: TH (inhibitor; GuideToPharmacology)
METHYLCELLULOSE: THBS1 (NCI); AHR (NCI)
TSP-1 MIMETIC FUSION PROTEIN CVX-045: THBS1 (antibody; TALC, TTD)
S-METHYL-D-THIOCITRULLINE: THPO (DTC)
PROMEGAPOIETIN: THPO (NCI)
BCT303: THRA (TTD); THRB (TTD)
TRIIODOTHYRONINE (T3): THRA (TdgClinicalTrial); THRB (TdgClinicalTrial)
DEXTROTHYROXINE: THRA (agonist; ChEMBL, GuideToPharmacology); THRB (agonist; ChEMBL, GuideToPharmacology); CYP2C9 (DTC)
DEXTROTHYROXINE SODIUM: THRA (agonist; ChEMBL, TTD); THRB (agonist; ChEMBL, TTD)
KB-141: THRA (agonist; GuideToPharmacology); THRB (agonist; GuideToPharmacology)
VK-2809: THRA (agonist; GuideToPharmacology); THRB (agonist; GuideToPharmacology, TTD)
SOBETIROME: THRA (agonist; GuideToPharmacology); THRB (agonist; GuideToPharmacology, TdgClinicalTrial)
AZORUBINE: THRB (DTC)
GNF-PF-3947: THRB (DTC)
GNF-PF-2391: THRB (DTC)
